GO term: regulation of BMP signaling pathway
Species: Danio rerio
Database: Gene Ontology annotations
Description: Any process that modulates the frequency, rate or extent of the activity of any BMP receptor signaling pathway.
Identifier: GO:0030510
Synonyms: regulation of BMP signalling pathway; regulation of bone morphogenetic protein signaling pathway; regulation of bone morphogenetic protein signalling pathway
Parent terms: is a regulation of transmembrane receptor protein serine/threonine kinase signaling pathway; is a regulation of cellular response to growth factor stimulus
Regulates: regulates BMP signaling pathway
Child terms with annotated genes: positive regulation of BMP signaling pathway (17); negative regulation of BMP signaling pathway (19)
Aspect: biological process
Evidence codes: IBA biological aspect of ancestor; IDA direct assay; IGI genetic interaction; IMP mutant phenotype

Genes annotated directly (19):
- acvr1l (activin A receptor, type 1 like): acts upstream of or within, IGI with gdf6a PMID:12601179; IMP PMID:14648845
- chrd (chordin): acts upstream of or within, IMP (part of heart jogging) PMID:9334285
- dab2 (DAB adaptor protein 2): acts upstream of or within, IMP PMID:22898784
- dzip1 (DAZ interacting zinc finger protein 1): acts upstream of or within, IMP (part of heart jogging) PMID:9334285
- foxh1 (forkhead box H1): acts upstream of or within, IMP (part of heart jogging) PMID:23358434; IMP (part of heart jogging) PMID:9334285
- fsta (follistatin a): involved in, IBA
- fstl1a (follistatin like 1a): acts upstream of or within, IGI with ZFIN:ZDB-MRPHLNO-090909-6, ZFIN:ZDB-MRPHLNO-090909-7 PMID:18948415
- fstl1b (follistatin like 1b): acts upstream of or within, IGI with ZFIN:ZDB-MRPHLNO-090909-6, ZFIN:ZDB-MRPHLNO-090909-7 PMID:18948415
- gdf6a (growth differentiation factor 6a): acts upstream of or within, IMP PMID:12601179
- mynn (myoneurin): acts upstream of or within, IMP PMID:35712083
- shha (sonic hedgehog signaling molecule a): acts upstream of or within, IDA (part of heart jogging) PMID:9334285
- smad4a (SMAD family member 4a): acts upstream of or within, IMP PMID:34737283
- smad5 (SMAD family member 5): acts upstream of or within, IMP (part of heart jogging) PMID:9334285
- smad9 (SMAD family member 9): acts upstream of or within, IMP (part of heart development) PMID:34845242
- smoc2 (SPARC related modular calcium binding 2): acts upstream of or within, IMP PMID:25044883
- tbxta (T-box transcription factor Ta): acts upstream of or within, IMP (part of heart jogging) PMID:9334285
- twsg1a (twisted gastrulation BMP signaling modulator 1a): involved in, IBA
- twsg1b (twisted gastrulation BMP signaling modulator 1b): acts upstream of or within, IMP PMID:15604098 | involved in, IBA
- zdhhc13 (zDHHC palmitoyltransferase 13): acts upstream of or within, IMP PMID:24702307

Further genes annotated to more specific terms (33):
atl1 b4galt5 elapor2b fbln2 fbxl15 fcgbp gpr155a ipo8 kcp ldb2a lzts2a ngly1 nog1 nog2 nog3 nup62l pnpla6 ppp1r8a ppp4cb rargb scube2 sfrp1a si:dkey-283b1.7 si:dkey-65b12.6 skor1b
smad6a smurf2 sostdc1b tll1 tmem53 tsc22d3 vwc2l zmynd11
